Organism: Aspergillus nidulans FGSC A4
Source: Gene Ontology annotations
Aspect: molecular function
Evidence codes: IBA biological aspect of ancestor; IEA electronic annotation

Genes annotated directly (2):
- ctpA (protein ygA): enables, IBA; IEA
- ANIA_03117: enables, IBA; IEA

GO term: P-type monovalent copper transporter activity
Enables the transfer of a solute or solutes from one side of a membrane to the other according to the reaction: ATP + H2O + Cu+(in) = ADP + phosphate + Cu+(out).
Identifier: GO:0140581
Parent terms: is a copper ion transmembrane transporter activity; is a P-type ion transporter activity; is a ATPase-coupled monoatomic cation transmembrane transporter activity
